Relations of Homo sapiens SCO1 in curated interaction databases, through Pathway Commons

SCO1 interacts with ACOT1 (IntAct/BioGRID) [PMID 29568061]; ACOT2 (IntAct/BioGRID) [PMID 29568061]; AFG3L2 (IntAct/BioGRID) [PMID 29568061]; AIFM1 (BioGRID) [PMID 34079125]; AK2 (IntAct/BioGRID) [PMID 29568061]; AKAP1 (IntAct/BioGRID) [PMID 29568061]; AKAP12 (IntAct/BioGRID) [PMID 29568061]; APOO (BioGRID) [PMID 32877691]; APOOL (IntAct/BioGRID) [PMID 29568061]; ATAD3B (IntAct/BioGRID) [PMID 29568061]; ATP5F1C (IntAct/BioGRID) [PMID 29568061]; ATP5PB (IntAct/BioGRID) [PMID 29568061]; ATP5PF (IntAct/BioGRID) [PMID 29568061]; ATP5PO (IntAct/BioGRID) [PMID 29568061]; AURKB (BioGRID) [PMID 31586073]; BCL2L13 (BioGRID) [PMID 35831314]; BIRC6 (IntAct/BioGRID) [PMID 29568061]; BRD1 (BioGRID) [PMID 31753913]; BRD8 (BioGRID) [PMID 31753913]; C1orf198 (IntAct/BioGRID) [PMID 29568061]; C3orf62 (IntAct) [PMID 35016035]; CALM1 (BioGRID) [PMID 35271311]; CALM2 (BioGRID) [PMID 35271311]; CALM3 (BioGRID) [PMID 35271311]; CAV2 (IntAct/BioGRID) [PMID 31980649].
SCO1 interacts with CCDC51 (IntAct/BioGRID) [PMID 29568061]; CCDC90B (BioGRID) [PMID 32877691]; CDC42 (BioGRID) [PMID 31871319]; CDCA3 (IntAct/BioGRID) [PMID 29568061]; CHCHD3 (IntAct/BioGRID) [PMID 29568061]; CHCHD4 (IntAct/BioGRID) [PMID 29568061]; CHCHD6 (IntAct/BioGRID) [PMID 29568061]; CIDEB (IntAct/BioGRID) [PMID 32296183]; CISD3 (BioGRID) [PMID 27499296]; CIT (BioGRID) [PMID 31586073]; CLPB (IntAct/BioGRID) [PMID 29568061]; CLPP (IntAct/BioGRID) [PMID 29568061]; CLPX (IntAct/BioGRID) [PMID 29568061]; CMC2 (IntAct/BioGRID) [PMID 29568061]; CMC4 (IntAct/BioGRID) [PMID 29568061]; COA6 (IntAct/BioGRID) [PMID 29568061]; COA7 (IntAct/BioGRID) [PMID 29568061]; COMT (IntAct) [PMID 32814053]; COX11 (IntAct/BioGRID) [PMID 29568061]; COX14 (IntAct/BioGRID) [PMID 29568061]; COX15 (IntAct/BioGRID) [PMID 29568061, 32877691]; COX16 (IntAct/BioGRID) [PMID 29568061]; COX17 (IntAct/DIP/BioGRID) [PMID 18458339, 29568061]; COX19 (IntAct/BioGRID) [PMID 29568061]; COX4I1 (IntAct/BioGRID) [PMID 23260140, 29568061].
SCO1 interacts with COX5A (IntAct/BioGRID) [PMID 23260140, 29568061]; COX5B (IntAct/BioGRID) [PMID 29568061]; COX6B1 (IntAct/BioGRID) [PMID 23260140, 29568061]; COX6C (IntAct) [PMID 23260140]; COX7A2 (IntAct) [PMID 23260140]; COX7B (IntAct) [PMID 23260140]; CPOX (IntAct/BioGRID) [PMID 29568061]; CRYBG3 (IntAct/BioGRID) [PMID 29568061]; DNAJA3 (BioGRID) [PMID 33957083]; DNAJC11 (IntAct/BioGRID) [PMID 29568061]; DNAJC28 (BioGRID) [PMID 33957083]; E2F1 (BIND) [PMID 12808131]; ECH1 (IntAct/BioGRID) [PMID 29568061]; EFTUD2 (BioGRID) [PMID 28515276]; ENDOG (IntAct/BioGRID) [PMID 29568061]; ETFA (IntAct/BioGRID) [PMID 29568061]; ETFB (IntAct/BioGRID) [PMID 29568061]; EYA2 (BioGRID) [PMID 27432908]; EYA4 (BioGRID) [PMID 27432908, 28675297]; FAM136A (IntAct/BioGRID) [PMID 29568061]; FHL3 (IntAct/BioGRID) [PMID 29568061]; GFER (IntAct/BioGRID) [PMID 29568061]; GLS (IntAct/BioGRID) [PMID 29568061]; HAX1 (IntAct/BioGRID) [PMID 29568061]; HCCS (IntAct/BioGRID) [PMID 29568061].
SCO1 interacts with HIF1AN (BioGRID) [PMID 26972000]; HSF1 (BioGRID) [PMID 36339263]; IARS2 (IntAct/BioGRID) [PMID 29568061]; IMMP1L (IntAct/BioGRID) [PMID 31617661]; IMMT (IntAct/BioGRID) [PMID 29568061]; KGD4 (IntAct/BioGRID) [PMID 29568061]; KIAA1191 (IntAct/BioGRID) [PMID 29568061]; LACTB (IntAct/BioGRID) [PMID 29568061]; LETM1 (IntAct/BioGRID) [PMID 29568061]; LMNA (BioGRID) [PMID 32344865]; LRPPRC (IntAct/BioGRID) [PMID 26496610]; MAVS (IntAct/BioGRID) [PMID 29568061]; MAX (BIND) [PMID 12808131]; MED4 (IntAct/BioGRID) [PMID 25281560]; MICU2 (IntAct/BioGRID) [PMID 29568061]; MIX23 (IntAct/BioGRID) [PMID 29568061]; MRPS14 (IntAct/BioGRID) [PMID 29568061]; MRPS22 (IntAct/BioGRID) [PMID 29568061]; MRPS23 (IntAct/BioGRID) [PMID 29568061]; MRPS31 (IntAct/BioGRID) [PMID 29568061]; MT-CO2 (IntAct) [PMID 23260140]; MT-CO3 (IntAct) [PMID 23260140]; MTM1 (BioGRID) [PMID 28675297]; MTMR12 (BioGRID) [PMID 27432908]; MTX2 (IntAct/BioGRID) [PMID 29568061].
SCO1 interacts with MTX3 (IntAct/BioGRID) [PMID 29568061]; MYC (BIND) [PMID 12808131]; NDUFA4 (IntAct/BioGRID) [PMID 23260140, 27499296]; NDUFA5 (IntAct/BioGRID) [PMID 29568061]; NDUFA7 (IntAct/BioGRID) [PMID 29568061]; NDUFA8 (IntAct/BioGRID) [PMID 29568061]; NDUFS1 (IntAct/BioGRID) [PMID 29568061]; NDUFS2 (IntAct/BioGRID) [PMID 29568061]; NDUFS3 (IntAct/BioGRID) [PMID 27499296, 29568061]; NDUFS6 (IntAct/BioGRID) [PMID 29568061]; NDUFS7 (IntAct/BioGRID) [PMID 24344204, 29568061]; NELFB (BioGRID) [PMID 35831314]; NRP1 (BioGRID) [PMID 34709727]; NTRK3 (IntAct/BioGRID) [PMID 35384245]; NUP93 (IntAct/BioGRID) [PMID 29568061]; OCIAD1 (IntAct/BioGRID) [PMID 27499296, 29568061]; OMA1 (IntAct/BioGRID) [PMID 31617661]; OPA1 (IntAct/BioGRID) [PMID 29568061]; OPA3 (BioGRID) [PMID 27499296]; PARL (IntAct/BioGRID) [PMID 31617661]; PLGRKT (IntAct/BioGRID) [PMID 29568061]; PNKD (IntAct) [PMID 23260140]; PPEF1 (IntAct/BioGRID) [PMID 28330616]; PTCD3 (IntAct/BioGRID) [PMID 29568061]; PYCR1 (IntAct/BioGRID) [PMID 29568061].
SCO1 interacts with PYCR2 (IntAct/BioGRID) [PMID 29568061]; RHOA (BioGRID) [PMID 31871319]; RHOG (BioGRID) [PMID 31871319]; RIPK4 (IntAct/BioGRID) [PMID 26972000]; SAMM50 (IntAct/BioGRID) [PMID 29568061]; SCO2 (IntAct/BioGRID) [PMID 29568061]; SEC16A (IntAct/BioGRID) [PMID 29568061]; SFXN1 (IntAct/BioGRID) [PMID 29568061, 34079125]; SLC25A12 (IntAct/BioGRID) [PMID 29568061, 32877691]; SLC25A13 (IntAct/BioGRID) [PMID 23260140, 29568061]; SLC25A51 (BioGRID) [PMID 32877691]; SMIM12 (IntAct/BioGRID) [PMID 29568061]; SNAP29 (IntAct/BioGRID) [PMID 29568061]; SPRTN (BioGRID) [PMID 33567341]; SQSTM1 (BioGRID) [PMID 30581152]; STK38L (IntAct) [PMID 30108113]; SURF1 (BioGRID) [PMID 32877691]; SYAP1 (IntAct/BioGRID) [PMID 29568061]; SYNCRIP (IntAct/BioGRID) [PMID 26496610]; TAF1 (BIND) [PMID 12808131]; TIMM10 (IntAct/BioGRID) [PMID 29568061]; TIMM13 (IntAct/BioGRID) [PMID 29568061]; TIMM8A (IntAct/BioGRID) [PMID 29568061]; TIMM8B (IntAct/BioGRID) [PMID 29568061]; TIMM9 (IntAct/BioGRID) [PMID 29568061].
SCO1 interacts with TIMMDC1 (IntAct/BioGRID) [PMID 29568061]; TMEM126B (IntAct/BioGRID) [PMID 29568061]; TMEM70 (BioGRID) [PMID 32877691]; TMPRSS4 (BioGRID) [PMID 34709727]; TOMM20 (IntAct/BioGRID) [PMID 29568061]; TOMM22 (IntAct/BioGRID) [PMID 29568061]; TOMM70 (IntAct/BioGRID) [PMID 29568061]; TRIAP1 (IntAct/BioGRID) [PMID 29568061]; TRIM67 (BioGRID) [PMID 36215168]; TTC19 (IntAct/BioGRID) [PMID 29568061]; TTN (IntAct/BioGRID) [PMID 29568061]; UBR4 (IntAct/BioGRID) [PMID 29568061]; UQCRC1 (IntAct/BioGRID) [PMID 29568061]; UQCRC2 (IntAct/BioGRID) [PMID 29568061]; WDR19 (IntAct/BioGRID) [PMID 27173435]; WIPI1 (BioGRID) [PMID 33499712]; YME1L1 (IntAct/BioGRID) [PMID 29568061]; ZRANB1 (BioGRID) [PMID 35944360].